# Hypopituitarism

Organism: Homo sapiens
Source: Human Phenotype Ontology gene annotations

Genes with this phenotype in their diseases (28):
- POU1F1 (POU class 1 homeobox 1): Hypothyroidism due to deficient transcription factors involved in pituitary development or function (ORPHA:226307, frequent); pituitary hormone deficiency, combined, 1 (OMIM:613038, 1/1); Combined pituitary hormone deficiencies, genetic forms (ORPHA:95494, obligate)
- APOA5 (apolipoprotein A5): hypertriglyceridemia 1 (OMIM:145750)
- TMEM67 (transmembrane protein 67): RHYNS syndrome (ORPHA:140976, very frequent)
- CTNNB1 (catenin beta 1): Craniopharyngioma (ORPHA:54595, very frequent)
- SBDS (SBDS ribosome maturation factor): Shwachman-Diamond syndrome (ORPHA:811, very rare)
- IKBKG (inhibitor of nuclear factor kappa B kinase regulatory subunit gamma): Hypohidrotic ectodermal dysplasia with immunodeficiency (ORPHA:98813, occasional)
- MANF (mesencephalic astrocyte derived neurotrophic factor): diabetes, deafness, developmental delay, and short stature syndrome (OMIM:620651, 1/2)
- OTX2 (orthodenticle homeobox 2): Combined pituitary hormone deficiencies, genetic forms (ORPHA:95494, obligate)
- GPR101 (G protein-coupled receptor 101): Chromosome Xq26.3 Duplication Syndrome (OMIM:300942, 1/1)
- FOXA2 (forkhead box A2): Combined pituitary hormone deficiencies, genetic forms (ORPHA:95494, obligate)
- ALX3 (ALX homeobox 3): Frontorhiny (ORPHA:391474, occasional)
- EFL1 (elongation factor like GTPase 1): Shwachman-Diamond syndrome (ORPHA:811, very rare)
- GLI3 (GLI family zinc finger 3): Pallister-Hall syndrome (ORPHA:672, frequent)
- HESX1 (HESX homeobox 1): Hypothyroidism due to deficient transcription factors involved in pituitary development or function (ORPHA:226307, frequent); Combined pituitary hormone deficiencies, genetic forms (ORPHA:95494, obligate)
- PUS1 (pseudouridine synthase 1): myopathy, lactic acidosis, and sideroblastic anemia 1 (OMIM:600462, 1/2)
- BRAF (B-Raf proto-oncogene, serine/threonine kinase): Craniopharyngioma (ORPHA:54595, very frequent)
- PTBP1 (polypyrimidine tract binding protein 1): STAD syndrome (OMIM:621495, 1/1)
- FARSA (phenylalanyl-tRNA synthetase subunit alpha): Rajab interstitial lung disease with brain calcifications 2 (OMIM:619013, 1/1)
- SOX3 (SRY-box transcription factor 3): Non-acquired panhypopituitarism (ORPHA:90695, obligate)
- NFKBIA (NFKB inhibitor alpha): Hypohidrotic ectodermal dysplasia with immunodeficiency (ORPHA:98813, occasional)
- HBB (hemoglobin subunit beta): Beta-thalassemia major (ORPHA:231214, occasional); Unstable beta globin chain variant disease (ORPHA:231226, occasional)
- FAAP100 (FA core complex associated protein 100): Fanconi anemia complementation group X (OMIM:621258, 1/1)
- GLI2 (GLI family zinc finger 2): Combined pituitary hormone deficiencies, genetic forms (ORPHA:95494, obligate); postaxial polydactyly-anterior pituitary anomalies-facial dysmorphism syndrome (OMIM:615849)
- LHX3 (LIM homeobox 3): Hypothyroidism due to deficient transcription factors involved in pituitary development or function (ORPHA:226307, frequent)
- DNAJC21 (DnaJ heat shock protein family (Hsp40) member C21): Shwachman-Diamond syndrome (ORPHA:811, very rare)
- LHX4 (LIM homeobox 4): Hypothyroidism due to deficient transcription factors involved in pituitary development or function (ORPHA:226307, frequent); Combined pituitary hormone deficiencies, genetic forms (ORPHA:95494, obligate)
- PROP1 (PROP paired-like homeobox 1): Hypothyroidism due to deficient transcription factors involved in pituitary development or function (ORPHA:226307, frequent); Combined pituitary hormone deficiencies, genetic forms (ORPHA:95494, obligate); Non-acquired panhypopituitarism (ORPHA:90695, obligate)
- ZSWIM6 (zinc finger SWIM-type containing 6): Acromelic frontonasal dysplasia (ORPHA:1827, occasional); acromelic frontonasal dysostosis (OMIM:603671, 2/3)

Further genes annotated to more specific terms (160):
ACP5, ADAT3, ADNP, AFF4, AIP, AKT1, ALMS1, ANOS1, ARNT2, B3GLCT, BAP1, BMP4, BPTF, BRCC3, BTK, CCDC141, CDH23, CDKN1C, CDKN2A, CDON, CEP57, CHD7, CRIPTO, CTSK, DBH,
DCAF17, DCC, DISP1, DLL1, DUSP6, DYRK1A, EDA, EDA2R, EIF2S3, EMX2, ESCO2, FANCF, FEM1B, FEZF1, FGF17, FGF8, FGFR1, FLNB, FLRT3, FOXH1, FSHB, GAS1, GeneID:105259599, GH1, GHRHR,
GHSR, GMNN, GNAS, GNB2, GRB10, GRM7, HERC2, HID1, HS6ST1, IARS2, IGF2, IGSF1, IL17RD, KATNIP, KDM6A, KIAA0753, KMT2A, KMT2D, LEP, LEPR, MADD, MAGEL2, MAP2K2, MEN1, MKRN3,
MKRN3-AS1, MPDU1, MT-ATP8, MT-TL1, NDN, NDNF, NF2, NFKB2, NKX2-1, NODAL, NPAP1, OCA2, PCSK1, PDGFB, PIK3CA, PITX2, PLCH1, PNPLA6, POLE, POLR3A, POLR3GL, POMC, POU3F4, PREPL, PRKAR1A,
PROK2, PROKR2, PSMD12, PTCH1, PWAR1, PWRN1, RBM28, RFWD3, RNF113A, RNPC3, RRAS2, RRM2B, SEMA3A, SEMA3E, SHH, SIN3A, SIX3, SLC29A3, SLC7A7, SMARCB1, SMARCE1, SMC1A, SMO, SNHG14, SNORD115-1,
SNORD116-1, SNRPN, SOX10, SPRY4, SRD5A3, STAG2, STAT5B, STIL, STX16, SUFU, TACR3, TBC1D32, TBCE, TBCK, TBX19, TBX2, TERT, TGIF1, THOC2, TMCO1, TP53, TP63, TRAF7, TRHR, TSHB,
VPS13B, WASHC5, WDR11, WDR4, YY1, ZIC2, ZNF148, ZNF462, ZNRF3, ZRSR2

Identifier: HP:0040075
Parent terms: is a Abnormality of the anterior pituitary
Child terms with annotated genes: Anterior hypopituitarism (177)
